# GAGAUGA

Organism: Arabidopsis thaliana
Source: miEAA, miRBase Seed family mature

microRNAs (2):
ath-miR774b-5p, ath-miR1886.2
